Organism: Homo sapiens
Source: ChEA3 tissue library, breast
Content: genes co-expressed with the factor in samples of this tissue

Co-expressed genes (300):
RP11-320J16.1, TRMT112P4, SNX9, RP11-788M5.3, GUCA1C, OC90, SPANXN1, HSPE1P1, WI2-88277B6.1, RP11-313I2.8, IRGC, AF146191.8, TUBB7P, EIF4EBP2P3, DNAAF3, RP11-93K22.7, KRTAP20-3, RP11-529A4.5, RPL29P29, OR3B1P, RP11-232A1.2, RP11-568G20.2, RP11-187E13.3, TBC1D3F, NWD2,
OR51G2, ATP1B1P1, SSMEM1, OR6C73P, OR2AS2P, AC008265.2, DPPA5P1, DNM1P17, RP11-339D20.1, ZNF619P1, ENSAP1, RP11-497J7.4, EPHA10, CDX2, OR5BQ1P, CTAGE10P, RP11-419N10.6, RP11-1396O13.22, RP11-59D5__B.3, RP11-676F20.2, TP53TG3E, POTEB2, RP11-25I15.1, BOLA3P2, RP11-560G2.2,
OR8B8, OR51A7, RP13-150K15.1, OR8G2P, YTHDC1, RPS28P1, RP11-160C18.5, PLA2G2F, RP11-266L9.4, GTF2F2P1, SIGLEC28P, AKR1B1P2, HOXD10, IGLVI-63, RP11-414C16.1, OR2AS1P, RP11-453D16.2, RPL30P10, SPANXN5, OR2D3, OR5J2, RP11-147B8.4, KB-226F1.5, EI24P4, RP5-1163L11.2,
RP11-592N21.1, RPL17P12, TUBB8B, REXO1L6P, RP11-101K23.1, MGAT2P1, OR5B10P, KCTD9P4, MRM3P1, AC009518.3, TRIP10, RP11-766H1.1, BORCS7-ASMT, HNRNPA1P23, RP11-429P7.1, RP5-1049N15.2, AHCYP7, RP11-382A18.3, TRGVA, RP11-747H12.7, RP11-167P22.4, RNF185, TP53TG3C, OR13D1, CTD-2033A16.2,
RPS6P2, GRIN2B, EIF4BP5, RP11-160H12.3, RP11-143H17.1, SNX18P10, REXO1L10P, CCNQP1, TP53TG3, RASSF4, ELL2P4, NMB, HSP90B3P, RP11-1281K21.2, CYP3A7, RP11-113C12.8, AC016831.6, TPRX1P1, RP11-177N22.2, RP11-494K3.2, MTATP6P7, CTAGE14P, RBM22P3, HNRNPCL4, RPS27P25,
RP11-578F21.3, AC136352.1, RP6-191P20.3, NFATC2, PSMC1P2, RP11-384C12.1, OR51J1, SMAP2, AWAT1, C18orf63, TRBV24-1, PATE1, NR1H5P, CPLX4, CNN2P10, RP11-93K22.1, MED15P1, VN1R3, SMAD9, AC079780.3, RP11-436P7.2, KRTAP20-1, CYP2C44, RP11-296O14.1, KIR2DS2,
SAGE1, RP11-432M8.10, OR2K2, NXPE4, COX6B1P1, CYCSP53, OLFM5P, RP11-268P4.2, RPL12P5, ALG1L7P, RP11-606M12.1, PRR30, PHB1P16, CPEB3, RP11-468N14.4, RP4-724P12.2, MYMK, KB-1562D12.2, STOX2, AP002414.1, XKRX, RP11-50O21.1, CICP17, RP11-407P15.1, GLP1R,
MATCAP2, POTEB3, MTNR1B, TRBV11-1, NCAPGP2, LA16C-60G3.8, MRPL57P6, RP11-29H23.5, TOMM20P2, POTEB, GPR78, RP11-93H12.3, HMGB3P13, RARRES2P9, PCNPP3, C19orf47, RP11-216M21.4, RPL29P23, UQCRFS1P2, UBIAD1, VIPR2, APOOP5, PMM2P1, AP002884.2, ZNF501,
RP11-51L5.3, LYG1, LYG2, SPATA31E3P, MAP2K1P1, SEPTIN7P8, TEX264, REXO1L2P, RP11-380D15.2, ZNF350, TP53TG3F, KB-1269D1.8, ADAM30, PHB1P12, TPM3P4, TENT5D, MCTS2, RP11-325K19.2, OR4K15, AP000351.4, TFF2, RPL10P14, OR10T2, ERGIC2, THAP12P8,
UBQLNL, CTD-2643K12.1, CTB-49A3.1, TTC21A, RP11-386I14.3, TUBB8, GABRQ, RPS24P14, AC005779.2, MYL12BP1, CTB-75G16.1, BSX, BZW1P1, RP11-420H19.3, CHCHD3P1, RP11-228M15.1, DUXB, RP11-307F22.2, INMT, RP11-149F8.4, OR1AB1P, LDHBP2, ITGA2B, RNF215, CTAGE3P,
CYP2A7P1, TRAPPC13P1, RLN3, AHCYP5, GOLGA8IP, ATP7B, ARL2BPP3, MCHR2, RPS3AP15, AGT, ACTR3BP3, YIPF3, PRSS38, CICP22, NFKBIB, RP11-744D14.1, RP11-546B8.6, CTAGE1, MTND4LP3, RP11-546B8.1, NOS2, EXO5, SNX18P7, GABRA6, RP11-174O3.3,
AK9, VN2R17P, RHBDL2, OR5M7P, CTD-2651B20.4, MTCYBP4, RP5-859M6.1, ABCD1P5, RPL21P104, RP11-277P12.6, RP11-229M1.2, KRTAP19-3, PCDHGC5, CFAP43, C5orf58, ASB12, DPH3P2, RP11-734J24.1, KDM1A, Z95704.3, IGLCOR22-1, ACSS1, MTND1P16, TUBB8P7, USP1

Transcription factor: ZNF177 (zinc finger protein 177)
